Organism: Homo sapiens
Source: miEAA, HMDD precursor

microRNAs (7):
hsa-mir-141 hsa-mir-182 hsa-mir-183 hsa-mir-200a hsa-mir-200b hsa-mir-429 hsa-mir-96

microRNA set: Carcinoma, Ehrlich Tumor
